Organism: Arabidopsis thaliana
Source: Plant Cistrome DAP-seq (O'Malley et al. 2016)
Assay: DAP-seq on PCR-amplified, unmethylated leaf genomic DNA
Peaks: 2321
Target rule: peak summit from 1,000 bp upstream to 200 bp downstream of the gene start

Genes with a peak near their start (486):
AT3G56350, AT5G59990, AT5G55220, AT1G77370, RRA3, TBP1, AT2G42510, AT1G18735, AT1G59630, AT1G13030, AT5G16285, AT5G45910, AT5G10080, ALG3, NPQ4, AT3G09690, AT3G02510, AT5G07260, AT3G24060, HOS15, AT2G36240, MAN7, AT3G46901, AT1G23570, POP1,
PRD1, AT5G28295, AT3G12460, AT1G27530, AT3G22910, AT1G07476, GAMT1, AT5G61228, MDO1, CRK30, AT3G58760, AT5G37050, PGPS2, AT2G20835, STE14A, AT2G29920, AT1G68905, CA1, AT4G25386, AT5G51890, AT5G10340, PDF1.5, AT5G59616, AT1G05080, LBD33,
AT1G56020, AT2G41990, RABG3A, FLA14, AT3G48940, KAT1, AT1G79260, AT4G32970, COR15A, AT5G35570, AT3G15830, AT3G53220, AT1G29830, SYD, AT2G41750, AT2G05752, AT2G47690, LPA2, GolS3, AT1G04390, AT2G23321, MAN1, AT5G65005, AXL, AT2G24370,
OFP9, AT1G19750, PERK8, PMI2, AT5G65000, AT5G11780, AT5G10070, AT5G47400, RGLG1, AT5G09720, AT5G10695, AT5G03944, AT2G18540, AT3G52605, ACA4, MEE51, EXO70H3, SESA1, MIR164a, ROC3, AT4G34415, BSK3, AT1G62410, ATA20, AT1G57613,
BGAL14, EMB2753, AT1G05210, AT5G52960, AT2G39500, RBL3, AT4G18255, AT4G15755, HB24, AT4G00085, ATOEP16-4, TIC21, ROPGEF3, AT2G40700, AT1G22882, AT1G19690, AT3G49990, U6-1, AT4G37895, TUB1, AT4G26880, AT1G62160, AT1G54850, AT5G59740, ACP1,
AT4G22650, WLIM2a, FKBP15-2, AT5G02725, PP2A-4, EIR1, AT2G37890, UGLYAH, AT3G21371, AT1G80970, AT5G23330, AT4G25300, AT1G50660, ATMPK8, AT1G44920, AGC1.7, UBP23, SEC22, AT4G14420, AT1G07985, AT1G29040, MSRB5, AT4G25707, AT4G25290, AT2G26050,
AT5G04070, CKA2, AT3G61010, AT4G00090, BG5, AT1G03250, AT5G59070, AT2G32380, AT5G07490, AT5G18710, AT1G33709, AT1G10586, MIR171c, AT5G64730, AT1G77138, GAPC1, AT4G00350, PFK3, AT3G44955, AT3G41761, CLPR4, MEE50, AT3G17900, AT1G67800, SDG16,
AT2G38025, SEN1, ARI4, AT1G80990, AT4G00342, AT3G56360, AT4G05470, ATOEP16-2, AT3G04970, AT5G18755, AT5G13500, PUP16, AT1G72690, APG8H, AT4G13180, AT1G77940, BRD4, AT5G48775, CRCK3, AT4G14900, NRPC1, RPN10, AT5G06043, AT4G38932, AT2G07280,
AT1G21160, AT1G12230, AT4G30320, ANK6, AT1G09130, AT1G06710, SURF1, AT1G67640, AT5G27710, UBC10, AT1G80980, AT5G65480, CYP79F2, BUG22, AT4G33640, AT2G42550, AT1G64385, AT5G11490, AT2G44040, AT2G08986, AT5G18700, AT1G13040, AT2G45620, WIN1, scpl23,
PNC1, GTE3, D6PKL2, SPR1, AT2G01010, AT3G17626, AT1G19900, AT1G05070, AT5G67385, AT4G34450, AT2G46308, UBQ4, QQS, PP2A-3, AT1G18485, AT2G34970, CSLD4, AT1G46912, AT5G22870, LDOX, AT4G23540, RCN1, AT1G49650, EC1.5, AT3G58510,
PEX11C, AT3G19650, AT1G09870, AT1G55045, AT2G34990, AT4G38930, AT2G19146, AT2G04900, AT3G56020, AAE18, AT5G25754, AT4G15270, ATG3, AT1G56180, ABCB3, AT4G27130, AT4G18920, AT4G17085, ARC5, AT1G60690, AT4G01380, AT2G01020, AT1G32650, AT3G48390, AT3G60370,
AT3G16350, AT5G53310, AT1G64235, SBI1, AT1G18160, AT1G67450, AT2G37320, AT5G55210, SWEET2, ESP3, AT4G16930, AT5G64540, AT2G45135, AT2G41810, AT4G02740, SAMTL, TSF, APG10, CPR5, AT5G07135, AT2G01023, AT2G28990, AT2G39630, AT2G41760, AT1G74060,
AT4G20760, Tic20-V, AT1G53410, AT5G01760, AT3G60318, AT4G14380, PGR5-LIKE A, AT3G24260, AT5G40880, PHR1, AT1G61020, AT2G17210, AT5G11770, ATA1, AT4G34412, AT3G25855, AT4G37900, AT1G72720, AT5G51440, AT5G62065, FLA10, AT3G58220, AT2G16800, AT1G53542, AT1G48900,
AT5G29044, AT1G23780, AT1G16560, AT3G29060, AT5G01590, AT5G35604, MAT3, AT2G17845, AT4G21460, AT5G10690, PORB, AT2G35900, AT1G24130, AT5G09620, AT1G72125, GGPS4, AT3G30456, MED10A, ATH9, AT5G58510, AT1G19110, AT4G09587, AT3G48600, PPR2, RPL18AA,
AT2G30220, PSBP-1, AT5G01710, AT3G06590, CCS, AT4G16442, AT1G01770, AT5G59613, AT1G80230, AT2G01021, EYE, AT1G78060, AT1G05205, AT2G43760, AT3G26510, HDA18, GSTU22, AT2G45820, RIC7, APO2, CAT5, AT2G33705, AT3G55080, FdC2, ZR3,
AT2G26511, AT1G69190, AT1G24610, AT3G24570, Mfl1, HOS3-1, AT3G41979, MIR168b, HSF1, AT1G75300, AT2G24390, UMAMIT7, AT3G16580, EMB2758, SYP123, AT4G12050, AT1G73230, AT2G31490, AT5G41890, GOS12, AT1G13640, AT1G07400, CCMH, AT2G20625, GSL1,
ARA6, SHA, RABA2b, AT1G05270, NAR1, RABG3B, AT2G47680, TERT, AT3G43280, AT1G65560, BSL2, AT1G06760, AT4G08730, COBL1, ESP4, AT1G55140, AT3G21380, AT2G46150, MC4, AT3G60910, AT3G12320, ATL5, ERH3, AT2G36881, AT3G04900,
RGP5, PIRL2, PGK1, AT1G08120, AT3G52440, VAT1, MEE12, AT1G66060, CKA1, AT5G47460, AT5G49525, BZR1, AT5G65980, AT4G11160, AT1G03515, AT5G54148, AT5G01712, AT3G63050, FLN2, CSLB02, AT2G24380, AT4G35610, AT4G26488, AT1G30800, GNA1,
AT4G04601, AT1G26208, AT1G63870, AT3G43290, LUP1, AT4G27654, 5PTase12, AT2G05755, NRPE7, AT5G38810, AT2G46995, AT5G03668, CDKB2;2, AT4G36660, AT5G20660, AT1G35435, AT5G41840, AT2G36885, AT3G59320, AT5G13100, SBP2, PPa5, XRCC2, AT2G07687, AT1G44740,
SEC5B, AT1G20816, BGLU19, AT3G58050, XYL1, AT2G25720, FDM5, AT3G32940, ERD7, AT1G62150, AT1G67820

Regulon: LBD23 binding targets
Family: LOBAS2
Product: LOB domain-containing protein 23
GEO sample: GSM1925390
